# BACH1 (BTB domain and CNC homolog 1)

Organism: Homo sapiens
Source: TransmiR v3, ChIP-seq

Level 1: binding at a predicted promoter (114):
hsa-mir-10396a, hsa-mir-10401, hsa-mir-10525, hsa-mir-10526, hsa-mir-10a, hsa-mir-1181, hsa-mir-1184-1, hsa-mir-12118, hsa-mir-12136, hsa-mir-1225, hsa-mir-125b-1, hsa-mir-1302-5, hsa-mir-139, hsa-mir-141, hsa-mir-153-1, hsa-mir-17, hsa-mir-18a, hsa-mir-1908, hsa-mir-193b, hsa-mir-19a, hsa-mir-19b-1, hsa-mir-200c, hsa-mir-20a, hsa-mir-210, hsa-mir-219a-1,
hsa-mir-28, hsa-mir-3122, hsa-mir-3128, hsa-mir-3180-1, hsa-mir-3180-2, hsa-mir-3180-3, hsa-mir-3180-4, hsa-mir-3180-5, hsa-mir-3188, hsa-mir-32, hsa-mir-325, hsa-mir-3648-1, hsa-mir-3648-2, hsa-mir-365a, hsa-mir-3660, hsa-mir-3667, hsa-mir-3675, hsa-mir-3679, hsa-mir-371a, hsa-mir-372, hsa-mir-373, hsa-mir-384, hsa-mir-3924, hsa-mir-3926-2, hsa-mir-3978,
hsa-mir-4284, hsa-mir-4322, hsa-mir-4477a, hsa-mir-4477b, hsa-mir-4478, hsa-mir-4511, hsa-mir-4635, hsa-mir-4669, hsa-mir-4672, hsa-mir-4674, hsa-mir-4710, hsa-mir-4726, hsa-mir-4734, hsa-mir-4736, hsa-mir-4750, hsa-mir-4773-2, hsa-mir-4789, hsa-mir-4796, hsa-mir-4801, hsa-mir-483, hsa-mir-5004, hsa-mir-5087, hsa-mir-5092, hsa-mir-5186, hsa-mir-5188,
hsa-mir-548s, hsa-mir-554, hsa-mir-564, hsa-mir-568, hsa-mir-5684, hsa-mir-5690, hsa-mir-570, hsa-mir-5700, hsa-mir-582, hsa-mir-603, hsa-mir-607, hsa-mir-6073, hsa-mir-6084, hsa-mir-6132, hsa-mir-616, hsa-mir-629, hsa-mir-6511a-2, hsa-mir-652, hsa-mir-663a, hsa-mir-671, hsa-mir-6724-1, hsa-mir-6724-3, hsa-mir-6728, hsa-mir-6761, hsa-mir-6770-2,
hsa-mir-6771, hsa-mir-6779, hsa-mir-6796, hsa-mir-6823, hsa-mir-6843, hsa-mir-6893, hsa-mir-7-3, hsa-mir-7157, hsa-mir-7161, hsa-mir-7850, hsa-mir-7978, hsa-mir-8072, hsa-mir-922, hsa-mir-92a-1

Level 2: binding at a promoter supported by high-throughput data (92):
- hsa-let-7a-1
- hsa-let-7a-2
- hsa-let-7d
- hsa-let-7f-1
- hsa-mir-100
- hsa-mir-1236
- hsa-mir-1278
- hsa-mir-1293
- hsa-mir-1302-4
- hsa-mir-1303
- hsa-mir-1304
- hsa-mir-1306
- hsa-mir-130b
- hsa-mir-147b
- hsa-mir-1914
- hsa-mir-21
- hsa-mir-22
- hsa-mir-29b-2
- hsa-mir-29c
- hsa-mir-301a
- hsa-mir-301b
- hsa-mir-30b
- hsa-mir-30d
- hsa-mir-3115
- hsa-mir-3126
- hsa-mir-3134
- hsa-mir-3138
- hsa-mir-3176
- hsa-mir-324
- hsa-mir-340
- hsa-mir-3618
- hsa-mir-3654
- hsa-mir-3657
- hsa-mir-3912
- hsa-mir-4317
- hsa-mir-4435-1
- hsa-mir-4435-2
- hsa-mir-4458
- hsa-mir-4467
- hsa-mir-4485
- hsa-mir-4519
- hsa-mir-454
- hsa-mir-4639
- hsa-mir-4644
- hsa-mir-4651
- hsa-mir-4657
- hsa-mir-4673
- hsa-mir-4721
- hsa-mir-4722
- hsa-mir-4727
- hsa-mir-4738
- hsa-mir-4745
- hsa-mir-5090
- hsa-mir-5091
- hsa-mir-548b
- hsa-mir-550a-1
- hsa-mir-5587
- hsa-mir-5692b
- hsa-mir-576
- hsa-mir-600
- hsa-mir-612
- hsa-mir-6133
- hsa-mir-636
- hsa-mir-640
- hsa-mir-647
- hsa-mir-6511a-1
- hsa-mir-6511b-1
- hsa-mir-6511b-2
- hsa-mir-6514
- hsa-mir-6515
- hsa-mir-6770-1
- hsa-mir-6770-3
- hsa-mir-6797
- hsa-mir-6816
- hsa-mir-6817
- hsa-mir-6831
- hsa-mir-6834
- hsa-mir-6836
- hsa-mir-6846
- hsa-mir-6848
- hsa-mir-6862-2
- hsa-mir-6873
- hsa-mir-7109
- hsa-mir-7111
- hsa-mir-761
- hsa-mir-937
- hsa-mir-941-1
- hsa-mir-941-2
- hsa-mir-941-3
- hsa-mir-941-4
- hsa-mir-941-5
- hsa-mir-943
